Structure: basal cell layer of ventral pelvic urethra of female
Species: Mus musculus
Database: Alliance of Genome Resources curated wild-type expression
Identifier: EMAPA:32292
Parent terms: part of epithelium of ventral pelvic urethra of female; part of basal cell layer of pelvic urethra of female
Aspect: anatomical structure

Genes expressed here (38):
- Grhl2 (grainyhead like transcription factor 2): (TS25, RNA in situ) PMID:21905163; (TS25, RNA in situ)
- Wnt7b (WNT family member 7B): (TS25, RNA in situ)
- Rac1 (Rac family small GTPase 1): (TS25, RNA in situ) PMID:21905163; (TS25, RNA in situ)
- Axin2 (axin 2): (TS25, RNA in situ)
- Wnt2b (wingless-type MMTV integration siteWNT): (TS25, RNA in situ)
- Kdm1a (lysine (K)-specific demethylase 1A): (TS27, RNA in situ); (TS24, RNA in situ); 5 more
- Cd24a (CD24a antigen): (TS25, RNA in situ) PMID:21905163; (TS25, RNA in situ)
- Baz2a (bromodomain adjacent to zinc finger domain, 2A): (TS25, RNA in situ); (TS25, RNA in situ) PMID:21905163
- Ror2 (receptor tyrosine kinase-like orphan receptor 2): (TS25, RNA in situ) PMID:21905163; (TS25, RNA in situ)
- Itga6 (integrin alpha 6): (TS25, RNA in situ) PMID:21905163; (TS25, RNA in situ)
- Rgs5 (regulator of G-protein signaling 5): (TS25, RNA in situ) PMID:21905163; (TS25, RNA in situ)
- Lrp6 (low density lipoprotein receptor-related protein 6): (TS25, RNA in situ) PMID:21905163
- Wnt6 (WNT family member 6): (TS25, RNA in situ)
- Krt7 (keratin 7): (TS25, RNA in situ); (TS25, RNA in situ) PMID:21905163
- Wnt3a (WNT family member 3A): (TS25, RNA in situ)
- Ilf3 (interleukin enhancer binding factor 3): (TS25, RNA in situ); (TS25, RNA in situ) PMID:21905163
- Wif1 (Wnt inhibitory factor 1): (TS24, RNA in situ) PMID:23087175; (TS25, RNA in situ) PMID:23087175; 1 more
- Lrp5 (low density lipoprotein receptor-related protein 5): (TS25, RNA in situ) PMID:21905163; (TS25, RNA in situ)
- Pelo (pelota mRNA surveillance and ribosome rescue factor): (TS25, RNA in situ) PMID:21905163; (TS25, RNA in situ)
- Dnmt3a (DNA methyltransferase 3A): (TS23, RNA in situ); (TS25, RNA in situ) PMID:21905163; 5 more
- Wnt10a (WNT family member 10A): (TS25, RNA in situ)
- Rnf187 (ring finger protein 187): (TS25, RNA in situ); (TS25, RNA in situ) PMID:21905163
- Dnmt1 (DNA methyltransferase 1): (TS26, RNA in situ); (TS27, RNA in situ); 5 more
- Snai2 (snail family zinc finger 2): (TS25, RNA in situ); (TS25, RNA in situ) PMID:21905163
- Mif (macrophage migration inhibitory factor (glycosylation-inhibiting factor)): (TS25, RNA in situ) PMID:21905163; (TS25, RNA in situ)
- Cd44 (CD44 antigen): (TS25, RNA in situ); (TS27, RNA in situ)
- Snai3 (snail family zinc finger 3): (TS25, RNA in situ) PMID:21905163; (TS25, RNA in situ)
- Wdr77 (WD repeat domain 77): (TS25, RNA in situ) PMID:21905163; (TS25, RNA in situ)
- Krt14 (keratin 14): (TS25, RNA in situ) PMID:21905163; (TS25, RNA in situ)
- Itga3 (integrin alpha 3): (TS25, RNA in situ) PMID:21905163; (TS25, RNA in situ)
- Cdh1 (cadherin 1): (TS25, RNA in situ) PMID:21905163; (TS25, RNA in situ)
- Ptk2 (PTK2 protein tyrosine kinase 2): (TS25, RNA in situ) PMID:21905163; (TS25, RNA in situ)
- Dnmt3b (DNA methyltransferase 3B): (TS23, RNA in situ); (TS24, RNA in situ); 2 more
- Bmi1 (Bmi1 proto-oncogene, polycomb ring finger): (TS25, RNA in situ); (TS25, RNA in situ) PMID:21905163
- Fgf9 (fibroblast growth factor 9): (TS25, RNA in situ); (TS25, RNA in situ) PMID:21905163
- Eaf2 (ELL associated factor 2): (TS25, RNA in situ); (TS25, RNA in situ) PMID:21905163
- Mbd2 (methyl-CpG binding domain protein 2): (TS23, RNA in situ); (TS25, RNA in situ); 1 more
- Wnt16 (WNT family member 16): (TS25, RNA in situ)
